# ammonia-lyase activity

Organism: Rattus norvegicus
Source: Gene Ontology annotations
Aspect: molecular function
Evidence codes: IEA electronic annotation

Catalysis of the release of ammonia by the cleavage of a carbon-nitrogen bond or the reverse reaction with ammonia as a substrate.

Genes annotated directly (1):
- Hal (histidine ammonia lyase): enables, IEA

Further genes annotated to more specific terms (4):
Ftcd Sds Sdsl Srr

Identifier: GO:0016841
Parent terms: is a carbon-nitrogen lyase activity
Child terms with annotated genes: L-serine ammonia-lyase activity (3); histidine ammonia-lyase activity (1); threonine deaminase activity (2); D-serine ammonia-lyase activity (1); formimidoyltetrahydrofolate cyclodeaminase activity (1)
